Relations of Homo sapiens ETV6 in MSigDB transcription factor motif sets, through Pathway Commons

ETV6 has its expression controlled by AR; ATF2; ATF6; CEBPA; CEBPB; EBF2; ESRRA; ETS1; ETS2; GATA6; GTF2A1; GTF2A2; HNF1A; HNF4A; HOXA4; IRF1; JUN; LEF1; NR1H3; NR3C1; PAX2; PAX4; PTF1A; RELA; SPI1.
ETV6 has its expression controlled by STAT1; STAT2; STAT5A; STAT6; TLX2; VSX1; ZIC1; ZIC2; ZIC3.